Gene set: Ubiquinone and other terpenoid-quinone biosynthesis
Species: Mus musculus
Database: Enrichr library KEGG 2019 Mouse
Set type: genes taking part in a curated pathway
Resource: https://www.kegg.jp/

Genes (11):
- Tat (tyrosine aminotransferase)
- Coq2 (coenzyme Q2 4-hydroxybenzoate polyprenyltransferase)
- Coq3 (coenzyme Q3 methyltransferase)
- Coq5 (coenzyme Q5 methyltransferase)
- Coq6 (coenzyme Q6 monooxygenase)
- Coq7 (demethyl-Q 7)
- Ggcx (gamma-glutamyl carboxylase)
- Hpd (4-hydroxyphenylpyruvic acid dioxygenase)
- Nqo1 (NAD(P)H dehydrogenase, quinone 1)
- Vkorc1 (vitamin K epoxide reductase complex, subunit 1)
- Vkorc1l1 (vitamin K epoxide reductase complex, subunit 1-like 1)
